Hemorrhage
Homo sapiens, DisGeNET, curated associations

UMLS: C0019080
Class: Pathologic Function

Associated genes (20):
- F2 (coagulation factor II, thrombin): score 0.50; CTD; 1 papers
- CYP2C9 (cytochrome P450 family 2 subfamily C member 9): score 0.31; CTD; 5 papers
- F7 (coagulation factor VII): score 0.31; CTD; 3 papers
- BDKRB2 (bradykinin receptor B2): score 0.30; CTD; 1 papers
- NQO1 (NAD(P)H quinone dehydrogenase 1): score 0.30; CTD; 1 papers
- EPHA7 (EPH receptor A7): score 0.30; CTD; 1 papers
- FOS (Fos proto-oncogene, AP-1 transcription factor subunit): score 0.30; CTD; 1 papers
- HPS1 (HPS1 biogenesis of lysosomal organelles complex 3 subunit 1): score 0.30; GENOMICS_ENGLAND; 1 papers
- IL11 (interleukin 11): score 0.30; CTD; 1 papers
- ITGB3 (integrin subunit beta 3): score 0.30; CTD; 1 papers
- SERPINA1 (serpin family A member 1): score 0.30; CTD; 1 papers
- PLAT (plasminogen activator, tissue type): score 0.30; CTD; 8 papers
- PLAU (plasminogen activator, urokinase): score 0.30; CTD; 4 papers
- PODXL (podocalyxin like): score 0.30; CTD; 1 papers
- POMC (proopiomelanocortin): score 0.30; CTD; 2 papers
- REN (renin): score 0.30; CTD; 1 papers
- SLC35A1 (solute carrier family 35 member A1): score 0.30; GENOMICS_ENGLAND; 1 papers
- P2RY12 (purinergic receptor P2Y12): score 0.30; CTD; 1 papers
- VKORC1 (vitamin K epoxide reductase complex subunit 1): score 0.30; CTD; 2 papers
- FERMT3 (FERM domain containing kindlin 3): score 0.30; CTD; 1 papers
